Organism: Homo sapiens
Source: Harmonizome dataset Reactome Pathways 2024
Set type: pathway
Association: protein-pathway associations from curated pathways
Measurement: association by literature curation

Genes (11):
- IRS1 (insulin receptor substrate 1)
- IRS2 (insulin receptor substrate 2)
- JAK2 (Janus kinase 2)
- LEP (leptin)
- LEPR (leptin receptor)
- PTPN11 (protein tyrosine phosphatase non-receptor type 11)
- SH2B1 (SH2B adaptor protein 1)
- SOCS3 (suppressor of cytokine signaling 3)
- STAT3 (signal transducer and activator of transcription 3)
- STAT5A (signal transducer and activator of transcription 5A)
- STAT5B (signal transducer and activator of transcription 5B)

Gene list: Signaling by Leptin
Link: https://reactome.org/PathwayBrowser/#/R-HSA-2586552
